# Fblim1

Organism: Mus musculus
Source: miEAA, NPInter mature

microRNAs (7):
- mmu-miR-196a-5p
- mmu-miR-1932
- mmu-miR-615-3p
- mmu-miR-1953
- mmu-miR-1966-5p
- mmu-miR-1934-5p
- mmu-miR-196b-5p
